microRNA set: establishment of mitochondrion localization (GO:0051654)
Species: Homo sapiens
Database: miEAA, GO Annotations indirect mature

microRNAs (6):
- hsa-miR-335-5p
- hsa-miR-320a-3p
- hsa-miR-1283
- hsa-miR-3616-5p
- hsa-miR-573
- hsa-miR-218-5p
